Organism: Sus scrofa
Source: Gene Ontology annotations
Aspect: biological process
Evidence codes: IBA biological aspect of ancestor; IEA electronic annotation

Genes annotated directly (1):
- PRM2 (protamine 2): involved in, IBA

Genes annotated directly: involved in, IEA (10):
- CHMP2B (charged multivesicular body protein 2B)
- BIN1 (bridging integrator 1)
- CHMP6 (charged multivesicular body protein 6)
- VPS4B (vacuolar protein sorting 4 homolog B)
- CHMP1A (charged multivesicular body protein 1A)
- CHMP2A (charged multivesicular body protein 2A)
- CHMP5 (charged multivesicular body protein 5)
- CHMP4A (charged multivesicular body protein 4A)
- VPS4A (vacuolar protein sorting 4 homolog A)
- WDR73 (WD repeat domain 73)

Further genes annotated to more specific terms (67):
ACTR6 AGFG1 AHCTF1 AKAP8L ANKLE2 BANF1 BEND3 BRDT CCER1 CDK1 CEP192 CHD5 CHMP4B CTDNEP1 DCTN1 DDX11 DES DMPK DYRK3 EMD ETS1 FXR1 HABP4 HMGB2 KAT5
LEMD2 LMNA LMNB1 NDC1 NEMP1 NUP107 NUP133 NUP153 NUP205 NUP35 NUP93 NUP98 PADI4 PIWIL1 PML PRM1 PSME4 PYGO1 REEP3 REEP4 RNF8 RRP8 RTN4 SERBP1 SIRT2
SMARCA5 SPAST SUN1 SYCP3 TARDBP TMEM170A TMEM43 TNP1 TNP2 TOR1AIP1 TOR1B TSSK6 USP36 USPL1 WEE2 WRAP53 ZPR1

GO term: nucleus organization
A process that is carried out at the cellular level which results in the assembly, arrangement of constituent parts, or disassembly of the nucleus.
Identifier: GO:0006997
Synonyms: nuclear organisation; nuclear organization
Parent terms: is a organelle organization
Child terms with annotated genes: nuclear envelope organization (30); nuclear pore organization (13); nucleolus organization (7); spermatid nucleus differentiation (15); spermatid nucleus elongation (1); nuclear body organization (8); female pronucleus assembly (1); nuclear matrix organization (1); nuclear pore localization (4)
